ICD10:Q76
Homo sapiens, DISEASES (Jensen lab), knowledge channel; confidence from 1 to 5

Genes annotated directly: confidence 5, MedlinePlus (4):
- MYO18B (myosin XVIIIB)
- MEOX1 (mesenchyme homeobox 1)
- GDF3 (growth differentiation factor 3)
- GDF6 (growth differentiation factor 6)
